stress-activated MAPK cascade
Gallus gallus, Gene Ontology annotations

A MAPK cascade that starts with the activation of a stress-activated MAP kinase cascade.

Identifier: GO:0051403
Synonyms: stress-activated MAPK signaling pathway; stress-activated MAPK signalling pathway; stress-activated MAPKKK cascade; stress-activated MAPKKK signaling pathway; stress-activated MAPKKK signalling pathway
Parent terms: is a MAPK cascade; is a stress-activated protein kinase signaling cascade
Aspect: biological process
Evidence codes: IBA biological aspect of ancestor; IEA electronic annotation

Genes annotated directly (1):
- MAP3K13 (mitogen-activated protein kinase kinase kinase 13): involved in, IBA; IEA

Genes annotated directly: involved in, IEA (6):
- MAPK14 (mitogen-activated protein kinase 14)
- MAPK3 (mitogen-activated protein kinase 3)
- MAPK13 (mitogen-activated protein kinase 13)
- MAP3K5 (mitogen-activated protein kinase kinase kinase 5)
- MAPK11 (mitogen-activated protein kinase 11)
- MAP3K20 (mitogen-activated protein kinase kinase kinase 20)
